Organism: Homo sapiens
Source: Harmonizome dataset DISEASES Text-mining Gene-Disease Association Evidence Scores
Set type: disease
Association: gene-disease associations from automated text-mining of biomedical literature
Measurement: association by text-mining

Genes (7):
- RSPO4 (R-spondin 4)
- ZNF519 (zinc finger protein 519)
- SEH1L (SEH1 like nucleoporin)
- CEP76 (centrosomal protein 76)
- TUBB6 (tubulin beta 6 class V)
- ESCO1 (establishment of sister chromatid cohesion N-acetyltransferase 1)
- PTPN2 (protein tyrosine phosphatase non-receptor type 2)

Gene set: anonychia congenita
OMIM mapping confirmed by DO. [SN]. (Human Disease Ontology, DOID_0050643)
